Organism: Caenorhabditis elegans
Source: WormEnrichr library GO Biological Process AutoRIF Predicted zscore
Set type: genes predicted for the term from their co-expression with genes already linked to it

Genes (200):
abts-3, ace-2, acy-1, acy-3, aex-3, aldo-1, alp-1, ampd-1, asb-2, atgp-1, bam-2, bar-1, blmp-1, C05D10.4, C11E4.6, C14H10.3, C34F6.10, C46G7.2, camt-1, ccb-1, ceh-18, clip-1, cor-1, cpna-1, cpna-2,
csq-1, dapk-1, deb-1, dig-1, dim-1, dlk-1, dnbp-1, dpf-1, dyc-1, dys-1, egl-13, egl-15, egl-19, egl-8, emb-9, eps-8, exc-5, F07A11.4, F10G8.8, F13D2.1, F21C10.7, F32B5.7, F35H10.10, F36G3.1, F40A3.6,
F42C5.9, F43B10.1, F44B9.2, F54D1.6, fbl-1, fbxl-4, fdgt-1, feh-1, fln-2, frm-3, fut-8, gas-1, gei-1, gfrl-1, gldi-9, gon-1, got-1.2, gyg-1, H11E01.3, hif-1, him-4, hlb-1, hum-4, ifa-1, ifb-1,
ifd-1, ifp-1, inx-1, itx-1, jph-1, K05F1.6, K09A9.6, kcc-2, ketn-1, kin-1, kin-2, kin-29, klp-3, klp-4, kvs-5, lec-3, let-2, let-805, lev-10, lev-11, lim-9, lin-2, mans-2, mca-2, mca-3,
mct-4, mig-39, mig-6, mlc-1, mpz-1, mrp-1, mup-2, mup-4, mxt-1, myo-1, myo-2, myo-3, ncs-2, ncx-1, ncx-2, nep-2, nep-21, nhl-1, nkb-3, nlg-1, nrfl-1, oac-46, pat-12, pat-2, pat-4,
pde-4, pes-7, pitp-1, plc-1, pqn-35, prdh-1, ptc-3, ptp-1, rga-5, rhgf-1, rig-6, rpy-1, rskn-2, saeg-1, sdha-1, sem-4, set-30, sfxn-5, slo-1, soc-2, sorb-1, spv-1, T12D8.9, T13H5.1, T21B6.3,
T23E7.2, T23F2.2, T28D6.4, tag-278, tax-6, test-1, tmc-1, tmc-2, tmem-24, tns-1, tom-1, tpa-1, trak-1, tric-1B.1, twk-8, uig-1, unc-1, unc-103, unc-112, unc-13, unc-15, unc-36, unc-43, unc-44, unc-49,
unc-52, unc-53, unc-68, unc-70, unc-73, unc-82, unc-83, unc-89, unc-9, unc-95, unc-96, vab-10, vab-19, vha-11, vha-12, vha-15, vha-5, W05F2.4, wdr-62, Y43F8B.1, Y45F10B.13, ZC190.4, zig-12, zipt-13, zyx-1

Set: striated muscle contraction (GO:0006941)
